# XMRV Infection

Organism: Homo sapiens
Source: DisGeNET, all sources
Class: Disease or Syndrome

Score below 0.1, mostly text-mined (6):
RNASEL ACP3 CCR1 XPR1 MIR193A CCR2

UMLS: C4505432
